Organism: Homo sapiens
Source: Enrichr library Jensen COMPARTMENTS (part 1 of 3)
Set type: proteins located in a subcellular compartment
Resource: http://compartments.jensenlab.org/

Genes (8426):
CNOT6, GBE1, GLOD4, RFC3, SRSF7, SMIM20, TRERF1, BTBD6, WIPF2, CMC4, TMEM39A, STAC2, TRIM5, RPL4, RFX1, SART1, TMEM25, RPL12, RPIA, BLOC1S4, TC2N, ANKRD29, UNC80, UGDH, C5AR1,
ING2, ASZ1, WARS1, MLF1, WNK2, HARS2, PHAX, CAMLG, TYMP, SYTL5, UBXN7, KRABD2, B3GNT1, CRACDL, CCNDBP1, MTO1, DAO, ALPL, PRKCI, SEPTIN5, CCDC167, PIP5K1A, MIS18BP1, LARP6, WNT7A,
USP48, POLRMT, ASCC2, ORC3, SCUBE2, UBE2M, IQSEC1, SLC1A4, MESD, ZBTB20, KCNA6, LRP4, RPAIN, ME1, CAMK1D, DAAM2, KATNA1, ATG3, AP2A1, SFMBT2, DRAM2, TCP11L1, TTC39A, WAC, RELCH,
KLHL23, NQO1, ABCB8, TFAP2A, CETN3, UMODL1-AS1, RAB13, IARS2, UNG, PNPLA4, RAB25, ADPGK, CNNM3, CNN3, ABHD18, DIS3L, DNAJA3, GABPB1, FCER2, SLC25A43, ZKSCAN1, POLR1F, NUS1, CASP2, CCDC138,
CATSPERQ, MCPH1, CCDC82, ABL2, APPBP2, EVI5, ZC3H14, FGFR2, FAM110C, TYW1, RNASEL, ZNF668, EXOC3, RAB3D, CTBP1, CLK4, DGAT1, EGR1, PNRC1, RNF40, GATA2, TRIM38, DFFA, PTS, KCTD8,
CFAP53, ZNF750, TRIM24, TRIM47, MAZ, CENPE, RYR2, DCAF13, DCUN1D4, POLR2F, FAIM2, PRUNE1, YIPF2, ANXA9, MRPL22, RELB, DCAF16, MAN2A1, TMTC4, MAML3, CELF3, GFPT2, STX12, CDK5R1, HDLBP,
HDHD5, ZNF672, PDSS1, C9orf78, PPP3CA, F13A1, MED11, LGALSL, ECHS1, RENBP, TSLIG2, FBXO8, IFI44L, CPA2, LMTK2, TIMM17B, MIDN, IFT52, ALDH7A1, NFIB, TNIP2, ATP2B1, ABCG2, SPAG16, IKBKG,
HADHA, KIAA1549, ALYREF, ZC3H12A, TMEM129, HSF4, SH2D5, MTERF3, CNN2, RSL1D1, NALCN, NDUFB4, DUSP22, TAOK3, INO80E, TNNI1, EBP, SEC61A1, YIPF1, GLRX3, HIBADH, NECAB2, MPP2, WDR27, CCDC110,
SLC6A9, ZNF717, S100A4, RASSF1, ELMO3, PRC1, MMP9, RSPH4A, MCM5, NPR1, DIXDC1, ELP1, KIF2C, TRUB1, PAIP2B, EXOC4, RARA, ZNF619, NRIP1, SH2B2, CTNNB1, MAPK6, GEMIN7, FBXO7, AASDH,
ADAMTS10, DTD1, SGSM2, IFIT1, LIMK1, ESPL1, SLC39A3, NSUN5, GSPT1, ZNF407, TSPAN17, DENND6B, ITPRID1, CAPN2, HEXIM2, PLAGL2, KCNN4, SYTL4, EDN2, TRPC1, CYTH1, KLF17, ATRX, SNX20, AGTRAP,
MSL3, TMC7, RPS23, MCRIP1, ATP5PF, POLA2, CEP63, EXO1, PIERCE1, CALHM3, RMND5B, CTPS2, MTIF2, MRPL9, CAPN7, PAX6, RAP1GDS1, CCDC186, ZNF133, SLC2A10, TRIM72, ASL, TMLHE, C2CD3, HSD17B13,
NAV1, MBNL3, PPM1L, ALDH5A1, UBLCP1, RMDN2, C1orf21, CUL2, SPG11, SAAL1, POLR3H, EML2, LRP5, CCDC102B, ADAM19, CDC42SE2, CMC2, BLTP3A, DPF2, HMOX2, ESRRA, INTS10, SLFN5, METTL13, ATXN7L3,
UBE2L3, HOMEZ, DSTYK, TATDN3, SMARCD3, QPCTL, MARK4, SMAP2, PEX14, RAD54L, PMPCA, SDHA, TBC1D2B, TNPO3, DGLUCY, ANKRD37, WDR83, CDC20, GSDMD, PKN2, RUNX1T1, BCS1L, TIGD1, ICAM5, SLX4,
COA7, DLG4, LRMDA, CERS2, NIT2, GRHPR, ERLIN2, SLC13A4, CCDC149, PDE8B, PRRC2C, PPP1R21, ZNF354A, RBM45, MYH11, MDGA1, TMED10, ATF7IP, PIK3R3, ZNF202, USP42, PTAR1, BCL3, ACTL7A, CAMKV,
DDIT4, BANF1, KMT2A, ALDH1B1, CCNJL, PDE7B, MAPK7, GARIN2, HEY1, ZNF629, HNRNPC, OTUB1, LRP12, C3orf52, SNRNP200, ZNF436, SMPDL3B, JMJD4, MYBBP1A, ABHD5, CPOX, DKC1, KIF5B, ABCC1, CKAP2L,
SLCO4A1, FLT3LG, SDF2, RNF144A, RPL10L, CCDC97, AKT1, PKIG, EVA1C, AK9, SPECC1, BPNT1, ZZEF1, FRMD5, BNC2, BMS1, BICRA, PEX19, DNAJC17, ZNF23, PRF1, ID2, EML3, DTWD2, GRAMD1B,
FRS3, NUP205, ZNF500, WBP2, SNX7, GPRC5B, RCSD1, RAD9A, TOP1MT, HNRNPD, YIF1A, OTUD6B, MXD4, ACOT13, SCN4A, TSC22D3, LPXN, ATG13, IL18R1, ZNF789, RICTOR, GTPBP6, SF3B1, DAZAP1, STX18,
ZC3HAV1L, SIPA1, TMEM187, PSMD12, ERGIC2, DEXI, SLC30A2, HERC6, COG6, PM20D2, SLC37A3, KASH5, ZPR1, DERA, AACS, RASEF, MEAF6, TMEM144, SHROOM3, PPDPF, DAZL, SAP18, DNAJB12, UBAC2, CDR2L,
WNT8A, PTPN23, SYDE1, PIGQ, RAD1, RNF7, STRN, ANO1, AFP, PAK3, GRK2, ITPKA, CGGBP1, EFHC1, BCL9L, RPL26L1, NEK11, HFM1, SF1, PEA15, PPP1R26, RPS3A, UQCC1, ETFB, APAF1,
NIPAL3, TPP2, NUP153, CHADL, SWI5, FKBP5, COL6A1, CRACD, HMG20B, FHL1, LBR, CAMK2N2, ASTN2, TGIF2, RUNX2, PARN, KNSTRN, GTF2B, GLRX, PLCG2, PRSS23, ZEB1, TP63, RAB8A, SLMAP,
TPD52L2, GCH1, AMPH, SLC20A1, SGCB, CAMSAP2, BACE1, DHRSX, PLEKHA6, NDUFB9, UQCRC1, RPE, IGSF3, SEPTIN3, TEAD1, PIP5K1C, NMRK1, SEC14L5, TGDS, SYCE1, DUSP8, ACTL8, TNFAIP3, HMG20A, ZFAND2B,
DLX4, CDKL2, AKR1B1, CCDC174, TRMT1L, POLD1, FERMT3, ATP11B, NUP50, FST, ANKFN1, TMEM231, MED20, PHRF1, VWF, NSA2, DDC, IMPA1, PIK3C2A, TMEM214, TCEA2, FHIT, NES, ZNF185, KMT5A,
PYURF, CREB3L4, SIAH2, WDFY3, SNCG, PFKFB3, EPHA6, EIF3J, KIAA1217, PIH1D1, ARMC1, UBAP2, STYXL1, TNFAIP6, CLYBL, STAG1, COX4I1, RAD23A, TMEM184B, RGS2, IL23A, PRAMEF12, NOP53, RASGEF1B, TMEM97,
WDR59, IVNS1ABP, HNRNPLL, NEFM, CASK, KIF2B, NT5C3B, COX7A2L, DTX4, ZDHHC5, FMNL3, MAP7D2, LURAP1L, PLAAT1, SLC25A24, NUFIP2, LAMB3, KBTBD7, EI24, NOMO1, ACTN1, RBM20, CTNNBIP1, TIMELESS, RARRES2,
ARFIP1, FBXO5, CNTNAP1, CD81, PDXK, DHRS4, MCC, SNX17, B8ZZ63, PGAP6, TNRC18, RNF168, KIF1B, ZNF638, ARHGAP1, NEDD9, IFI44, CRTAP, SPATA9, ANKMY1, DTNB, SLC60A2, STARD9, VCAN, TRIP13,
TGS1, RPRD2, MYF5, RBM34, DTWD1, SYNJ2BP, COPRS, FANCI, RPF2, STIM1, ENO1, DDX49, PEG3, GMPS, SLC6A1, SIPA1L2, SLC39A14, NFU1, SYNGR2, R3HDM4, CEP120, MLLT3, MAP7D3, FER, COMTD1,
PCDHB4, GZMB, PLCXD2, RNF187, NOL3, C14orf39, MSI2, FDFT1, FHL2, GARS1, SLC19A3, ZNF487, FGF13, CDO1, SERPINA5, FOXRED1, FBXO45, LRRC23, VIM, POLR1G, FCHSD2, ADISSP, TAGLN3, PPP2R5C, ASH1L,
TAPT1, ZNF787, RBM17, NARF, RBM15B, HIBCH, DQX1, KDF1, PARP2, RAI1, FRMD8, IKBKE, NFATC2, CDS2, GREB1L, RIMOC1, FUT4, SDC1, LILRB5, ARMC9, DCXR, TNIK, ORC4, TMEM63B, STAU2,
BMPR1A, KYAT3, PIP4K2C, MAVS, REST, TRAM2, POLR3E, BCL9, IDH3G, CSRNP1, ENAH, HTATSF1, PCNA, IL11RA, GPR180, SDK1, PIGO, CCDC90B, DMC1, RNF20, RBM25, CAAP1, UNK, PRIMPOL, IDH2,
SLC6A17, EYA3, DCTN4, PSMD3, PYGO1, PTPMT1, ZNF124, THOC5, DDX28, FNDC1, LSM14B, PCBP4, ALDH3A1, RAPSN, CNTF, DDB2, FAN1, MTFMT, ZMYM1, NDUFAF1, SCAND3, DUT, BCAM, ERGIC3, RPS6KB1,
SEMA3C, SRRM3, CCDC126, EOGT, IRF2BPL, DBR1, ZNF518B, PDCD6, CSK, GRM1, FBXW11, HECW2, PSMD6, CLEC16A, ZFP69B, ZFAND3, CHST15, CPSF7, SP4, DHODH, SKIL, DHX37, CEP112, FLVCR1, RIMKLB,
FAM120C, CLNK, MSRA, SCAF8, CA4, FKBP7, SZRD1, DDX6, CYC1, EPB41L4B, PSMC6, ZNF428, UQCC4, H7BYR5, LONRF3, ACO1, INTS11, EDRF1, RPL30, CLASP2, FANCL, TRAPPC13, DLD, IL24, FOXO4,
ASPSCR1, SNX19, PDCD5, DDX10, RBM18, TGFBI, MBTD1, ZNF71, IST1, SQLE, WDR74, HINT2, SLC10A7, DHRS3, SMYD2, DAG1, ZNF669, CDC42EP4, PHLDB3, SETD1B, SERAC1, TMEM131, METTL4, AGGF1, SIX5,
THNSL1, BTBD3, TAF15, ATXN7, PAQR7, TATDN1, TAX1BP3, FBXO28, DNAJB14, COL2A1, NAA20, SDSL, MTFR2, ARSA, ZBTB33, CAPN5, HSF2BP, METTL5, PFKFB4, SARNP, DNAJC6, GAL3ST1, CD79B, EME1, RIN2,
ATP5IF1, MCAM, HSH2D, PAIP2, NUTF2, DNAJC18, AASDHPPT, PJVK, TCERG1, PGRMC2, C2CD4B, PTPRE, CREBBP, CRIP2, ZNF326, RGS3, ZHX2, C8orf82, IL6ST, MATR3, FLNC, SLC2A1, TPO, ATAD1, PIF1,
NSDHL, COMMD2, SNX15, DCUN1D1, A2A3Q1, WDR12, RUBCNL, ZBTB34, CRTC3, RAB11FIP3, ARGLU1, NMB, C6orf52, TOR1AIP1, ALOX12B, GMEB1, TMEM242, RAB11FIP2, CAPRIN1, KNTC1, SLC35B3, CASP3, PTPRA, INTS6L, PVR,
MAML2, SAE1, RPL14, IL33, TPRN, OVOL2, RANBP3, STK4, HOXA9, RAMAC, KDM5A, FOXK2, LARS1, LCORL, SMARCB1, ANKRD16, SAMD15, SOX2, CALB2, CYB5R1, SMTNL2, BAD, ARLN, PRR15L, GALM,
GARNL3, GOLM2, PSMC1, NOA1, TIMM10, RANGRF, MIER2, OSBPL9, VWDE, RBBP7, FAM204A, IER5, SRI, BEND4, TRAPPC2L, ZNF451, MYO7A, EEF1AKMT1, AGBL5, BAG6, MAGEA11, SKAP2, CFAP97, KIAA0930, VCF2,
LEO1, COG3, ECPAS, MAP4K1, MRPS31, CHLSN, PAK5, GCKR, STAT6, TRIM44, CHML, CEP85, STXBP5, PTPN4, GCC2, LAYN, LSM10, LMBR1, NKIRAS2, BTN2A2, MBD3, NOL6, INHBE, PTPN9, APOA1,
HARBI1, DCTN6, RFK, PHKG2, PWWP2A, CAVIN1, MRPL51, MTCL2, NUDT13, HIPK1, ABI3BP, IQCC, CFAP119, DNM1L, RELA, SLC29A4, DNAL1, ANKIB1, GPBP1L1, NT5C3A, CNTD1, IBTK, ZBTB26, ERBB3, TMX1,
GRK5, TADA1, NEURL1B, MCM4, SLC35A5, EIF3L, HPD, DHX34, NAA60, GMEB2, TMEM69, SIM2, AUNIP, PPP1R15B, MEGF9, MRPL34, SDAD1, NDRG2, NCKAP1, MOAP1, SNRNP27, CEP131, LANCL2, DGKH, FIGNL1,
TM6SF1, FSTL3, BIN1, DNAJB2, NFX1, DPYSL3, FUBP1, CEP97, NRG2, RNF169, ARHGEF1, OSGIN2, ACY1, POLD2, CST6, CRABP2, TMEM42, KHSRP, ALG8, FREM2, DPP9, RUNX1, CACNA1G, TBX19, SYT13,
NRSN2, UTP3, PPP6R3, ROBO1, SCARF2, SHKBP1, SIK3, ARVCF, TOP2B, TMEM234, NPM3, NEMP1, CBLB, ACP7, NCOA6, YEATS4, ZNF776, CSPP1, ABTB3, TAB1, ZNF114, CLEC4G, APC, ANKRD52, SCP2,
IGF2, SPIDR, NR4A2, KIF13A, CSTB, VASH2, SLC75A1, CIBAR1, PELO, TP53BP2, PHACTR2, DNASE1, SLC22A14, ANKRD26, ZNF567, NECTIN3, MBNL1, ARMC3, IPPK, RPL7L1, AGRN, COPS9, CDK9, ZDHHC18, EPS8L1,
PPP3CC, GOLGA4, METTL17, THAP12, GPATCH3, MICAL2, PRCC, UBXN1, COL9A3, PROCR, RAB3GAP2, UBN2, OSTF1, LYRM1, GDPD3, DCBLD1, MEGF6, PIAS4, TMEM123, MYOF, FADD, TAF7L, CDKN2AIP, RNF10, NECTIN1,
SPMIP3, ING3, PDCL, ICA1L, PNPT1, CCNB3, CCAR1, MRPS10, PHPT1, TOM1L2, EIF3H, PDLIM7, GNAL, KDM5D, PEX13, MB21D2, FAM43B, CNOT3, SYCP2L, MLKL, TBC1D8B, WASHC4, MMAB, HAS3, COX6C,
ITGAE, MAP4, RETSAT, PLEK2, SCD, PCNT, ZNF280C, RUVBL2, TNNT1, HDAC6, ANAPC10, IDO1, DUSP16, ATP6V0A4, FAM120B, TNKS2, WDR4, SNAI1, POLR3GL, CRBN, BRD10, NPAS3, ZNF77, CDPF1, CEP15,
EEIG2, NCOR2, ZDHHC9, KHDRBS1, EIF3A, ZDHHC15, TRAF3IP3, INCENP, STK33, C1RL, PCGF5, PSMC2, EIF4EBP2, ELL2, CCDC38, RUNDC3A, CATSPERZ, CYP4F2, SGF29, EIF3B, MKI67, PACSIN3, PTGFRN, APOBEC3A, ZNF148,
MORC4, TNFRSF1A, JUND, DERL1, CDC5L, MYO9B, MECR, CALCOCO2, KBTBD2, ZNF267, RBM10, MKRN3, TOX2, ZDHHC21, AKNAD1, ZNF706, RESF1, LRRC38, NCAM1, MRPS22, MRPL18, DRC2, DLGAP4, UBA3, RBSN,
NTN1, NT5E, GFRA2, ORAI3, ITCH, MOK, UQCRC2, LRRC2, PODXL2, TRMT5, CHST10, CA6, RPL6, POLR1E, TUB, INPP5B, CEP170, BAZ2A, PRPF38A, POLR3F, ZNF426, KRT6B, MORF4L1, MGAT2, SIN3A,
ZNF773, CTXN1, TMEM192, NAA10, SUMO1, OSBPL3, APTX, METAP1D, ZNF132, IGF1R, TSPAN9, CPSF2, NPL, PCBD2, HAVCR1, ZDHHC17, CHCHD7, ZNF846, STUB1, IRF2BP1, NDST2, CXorf38, MEIS2, MYADM, MRPS26,
POGLUT3, NLRC5, MLLT1, NOL4L, MAP3K4, CCDC50, SLC71A2, IQSEC2, UTP11, HOXC8, PPHLN1, TCIRG1, TMEM121, GARIN1B, ACADL, MPLKIP, VASP, CFLAR, MEIS1, NFIA, ZNF382, PSMA4, USP53, SLC38A5, NUDT22,
TBC1D23, CHD8, NOP56, IMPDH2, SWT1, ARNT, LCMT2, GPATCH2, IGLON5, UNC5C, MTIF3, ANAPC5, RUFY3, MMP7, DNAJB11, THOC1, ADPRS, CLDND1, CCNI, LIN28A, TOP3A, PHF5A, SH3KBP1, PALB2, UBE2D1,
HLCS, PTK6, DSC3, MEST, C4orf46, ATN1, PEX5, E2F3, KRT13, ITSN1, RBP7, TESK2, SLC16A3, BEND6, SMTN, PGLS, HOXB6, INPP5F, CDCA2, CAPS, MTF1, SLC30A7, PDGFA, UST, DAB2,
IFNAR1, ANXA11, PPAT, STT3B, PTPN6, GADD45GIP1, CPNE5, LRP1, HOXA3, ZNF615, MAPKAPK2, TMEM143, TAX1BP1, RFX3, BNIP2, ZNF692, PPA2, TMIGD1, ANKRA2, DHRS1, NUFIP1, BLOC1S6, RCOR1, HAUS2, ZCCHC24,
FZD1, RAD17, IMP3, MED31, OTX1, PCNX4, FYN, DBN1, BIRC2, RGL1, EFCAB13, PIM2, DSP, SEPHS2, AIDA, GPATCH1, ACVR1, LGR6, MXRA8, SAC3D1, IGFALS, EIF2B2, MOGAT3, FLYWCH2, ADAM10,
COQ2, DCP1B, HERC2, CFL2, TACO1, FAU, KYAT1, FAF2, IFT57, CRYZL1, PAPOLG, KRT20, HDGFL2, RBM22, AKAP10, HAUS6, SRC, CCDC68, CFAP20, SPHK1, CLCN7, MUC16, BRF2, VMA22, MAPK11,
CHST12, PRDM6, ISL1, PI3, CACFD1, ATOSB, RAD50, CWC25, NUPR1, COLGALT1, EVC2, DCLRE1A, MTX1, CDC14B, CAV2, C6orf118, FKBP4, CENPF, PA2G4, ARCN1, PIP4K2B, DLX5, ARL6IP5, HSD3B7, PGGT1B,
MAPK8IP3, BRIX1, KLF4, TYW2, BCO2, RAF1, SMARCE1, FKBP2, BAG4, ADAMTS1, ZNF322, A4D104, CCDC124, THOC7, ZCCHC17, LYSMD2, CENPH, GRWD1, PGGHG, CDK6, TTC38, COPS5, RLF, AKR7A2, ANKRD2,
MYO5A, PRKAR2A, KIF24, RNF135, GOLGA5, SF3B6, PAXIP1, LAMC2, ABCF3, ABCB4, CAV1, UBL3, RIMBP2, ICE2, STK11IP, SETMAR, ANO2, CTSS, LPCAT2, PITPNM2, PDE1C, TFAP2C, PRKRIP1, MBD3L1, CBX8,
PAIP1, NACAD, EPHX2, HDIP1, MCM3, XPOT, DNMT3B, TMOD3, CCNQ, MT-ND3, C19orf47, SIGLEC8, TBC1D22A, FAM184A, NT5DC3, NUDT6, RITA1, SUPT16H, ZNRD2, PHACTR4, ARFGAP2, SNX22, MICOS10, UBE2D2, NCKAP5,
SPTAN1, ZC3HC1, NUP107, CCDC18, PPIB, PSMB5, SOX17, DDX43, SNX27, GRAMD2A, SPRY3, CCDC22, CLNS1A, NUDC, ITGAX, ZNHIT3, THAP7, TARBP2, EID2, S100A13, ARHGAP39, ARID2, PPP6R1, TPX2, ARL4C,
TMEM98, CHRM1, TXLNG, S100A2, NUDT1, ZNF783, HADH, LRCH1, UCHL3, RRM2B, BMPR2, CPLANE2, ARHGEF3, IFRD1, RIPOR1, DHX35, MAPKAP1, SLC26A2, TNPO1, SIAE, NCLN, TCHHL1, PLEKHA3, L1CAM, CYREN,
NUCB2, MLST8, ARHGAP40, SLC38A2, HAL, ST3GAL2, NELL2, NKX3-2, KLHDC1, NSMCE1, TDRD3, PPP1R12A, FMR1NB, RPN1, CRIPT, PPL, MRPS25, TCEA3, PSME1, PPP6R2, MRPL23, SART3, BTG2, ARHGAP36, ANAPC2,
FLOT2, COMMD8, SSRP1, IQCB1, TTC13, SNX6, ANXA4, NUCB1, ADCY10, STEEP1, ZNF524, FGD1, ABHD14B, TTC1, KCTD18, VIL1, LRCH4, MDM4, SFRP5, CSTF1, DIRAS3, LBX2, SMO, FAM193B, SGMS1,
GCLM, USP35, OSBPL10, MAP2K2, TTC33, TRIM69, JCAD, RNF111, MAST1, LTA4H, WWTR1, FTSJ1, XRCC1, NUP214, MARCKS, PPP2R1B, STX8, ENTPD8, ABCB7, ARFGAP3, DYNLT2B, ZNF404, IRX1, NTF3, ASB9,
SETD6, XPC, MCM9, CSNK1D, LRRC58, NBEAL1, FRMD4B, UBE2O, UPP1, PSAP, FAM117A, FILIP1L, DYNC2I1, DMXL1, PLCXD1, CGN, DCTD, TUBGCP4, ARL14EP, WDR3, KDM8, ERAL1, TSPAN8, ACAT2, MIOX,
TSPYL6, FBXO30, GADL1, RAB20, AP2A2, PSME3IP1, CCNL1, CC2D1B, GORASP2, RPTOR, SEC14L1, AP5Z1, SMIM7, DHX8, CABYR, TIMM9, SLC29A2, NOL11, FBRS, TGM1, INTS2, PPM1G, A2M, FAM107B, DEDD2,
RSBN1, ALX1, CHD3, RBM11, POLH, CNTN5, RGS14, ZNF496, XRCC6, CLCF1, RARS1, MDFI, RIPK4, PAM, RTKN2, LPCAT1, SNX33, GALNT11, CASP9, IRAK1, MINAR1, TMEM248, CFAP54, COPS8, PGAP4,
PWP1, TASOR2, CSNK1G2, ZNF7, LRRC61, FBRSL1, TARDBP, FADS3, GPATCH4, CDH2, UBA1, SERPINB3, UBE2S, IP6K2, ZSCAN20, CHPF2, NIBAN2, PLN, DYRK1A, ZBTB18, ADRM1, LOC100652824, LLGL1, IRAK3, ARHGEF17,
RNASEH2B, ACAP3, FLII, DMKN, C9orf85, FAS, WTAP, ZCCHC10, CREB3L1, SPMIP4, SBDS, FAM168A, CYB5R2, CFAP251, GUCD1, PKP1, THAP5, NFKBID, CYTH3, VPS28, VPS29, LANCL1, RCN3, EEF1D, MFAP3,
TJP3, FAIM, COPS6, ACVR2B, CHTOP, PARVA, RNF213, GLI1, COX6B1, EMC6, OGT, INTS4, RPL18A, ABI2, GALK2, L3MBTL1, SLC5A3, GRK6, DOK7, HNRNPA0, ERBIN, LSMEM1, KCNC4, IL17RC, FBXW10B,
TLN2, ZNF529, ZNF292, NPNT, EIF2S1, RGS12, ANLN, XPA, TRAPPC1, RBFOX1, RPRD1A, PSMD2, LHPP, ZMYND15, SH3BP5L, GNL3, RABGGTA, OXR1, PQBP1, EXOC8, NUP133, KIFAP3, ZNF710, SSR1, AXL,
CCDC182, RAB14, C1orf54, TRAPPC4, EPHA3, NUDT17, MAGOH, TPH1, ASB1, SLX9, ANKRD34A, KLHL25, POLQ, ANKAR, GPSM1, ZNF449, APBB3, RABEPK, LRIG3, YOD1, PKP3, SH3RF2, SLC7A6OS, RIPK1, ZYG11B,
MEF2B, KHDRBS3, SAMD4A, KCTD21, ELF4, LRIF1, MYG1, SYNC, KREMEN2, PHF12, SMYD4, CRYL1, CARD6, RPP25, CAPZB, COX16, SLC17A9, FAM76B, ZNF160, RILPL1, PARP1, FAM89A, ZNF175, ZFAND1, FHIP2A,
MAST3, TCTN1, NEK8, FABP4, SLC9A6, GSTO2, GK5, CBFB, ZNF862, THSD4, CDC7, ASNS, HYLS1, EIF3E, ATP2C1, CARM1, HDAC5, BUD31, IVD, YTHDC2, AP1G1, DCUN1D2, TMEM37, EWSR1, GAREM1,
CCND3, MED12, POTEI, MTCL3, TFEC, FARSB, SND1, TRNAU1AP, RTF2, RNF167, NAP1L1, PWWP2B, UBFD1, COG5, RRN3, CHD1L, PPWD1, RB1CC1, FUBP3, SRSF3, CCNC, BMP2K, TPST1, GSS, PKN3,
TJP2, STRIP2, SPATC1L, DNAJC21, SLITRK5, RTL5, PRDX5, SP110, RPS7, NDUFA12, ARAP2, DPPA2, PPP1R16A, TMEM44, GPATCH2L, PKNOX1, INTS14, LBH, INPP4B, CCDC170, GGCT, MINDY1, DUS4L, TRMT44, TNRC6A,
DHRS11, PDCD7, PILRB, C17orf75, ETV3, TMEM164, GSK3A, ANKRD10, ACAA2, LRIG2, ZNF155, HMCES, UTP18, CCT8, AHI1, CDH4, SNAPIN, TRIM14, CCDC9B, SDHB, WDR90, FBXL18, PSMD1, DDX60, IGF2BP2,
SAMD9L, FBN2, PTBP2, CHPF, UFC1, ERGIC1, CTSB, KIAA0319L, DUSP10, ARRDC2, RBM8A, NSMAF, IQCE, MT3, TARBP1, NUSAP1, UBE3D, DHRS7, YBX2, TRAPPC3, BTBD9, RPL24, TRIM46, CNIH1, USP20,
CIART, CTNND1, SELENON, ZNF268, MRPL2, SLC30A6, ZZZ3, GMIP, PLK1, STOML2, DNAJC14, GPR108, CCDC15, GATD1, NPRL3, VDAC3, IPO9, CARINH, ATG14, IK, TUBGCP2, HYI, SMN2, TDRKH, LIN9,
EIF5, CADM4, LRRC20, MCCC2, PAWR, MXD1, ADAT2, PALM, CTSF, NDRG4, RPL34, ELAVL1, LIF, CLK3, IL10RB, DZIP1, KLHL18, PHKA2, TFIP11, ERCC2, RBBP4, RBM28, NUDCD2, MADD, EIF4A2,
SLC9A3, ZNF197, FAM111A, SCO1, PKN1, CCDC85C, TYSND1, PPFIA3, GIPC2, MRFAP1, NADSYN1, SRPX2, BTNL8, LRPAP1, DPY19L4, DGKD, RTL4, CEP70, RDH14, SOD1, KCNK1, BPTF, RCC1, GBF1, TACSTD2,
DBF4B, ORC5, CDH12, ITM2B, BBLN, ABCD2, CASKIN2, PRKAB1, ZNF217, RPS8, MTR, UTP6, MAPRE1, TSPAN31, STX10, DHX36, TJAP1, FRS2, ABHD4, NEBL, TAOK2, GFM1, RUVBL1, NPRL2, HS1BP3,
MORN4, ABCC9, GADD45B, C3orf62, LAMB1, MRPS24, ZNF169, KLHDC3, PSTPIP2, CAB39, RIGI, UBE2C, EBPL, TRIML2, GIT2, C2orf42, ACTL9, SLC67A2, TNR, PISD, NFATC3, HAUS7, TSHZ2, MAP3K8, RPL19,
POMP, NAXD, LRRC57, MAK16, RGN, TGM2, POLR2A, TXNRD1, BRSK1, CCDC69, AIMP1, PSMB2, TUT4, THOC2, HERPUD1, GKAP1, CNKSR1, FRAS1, CCDC34, SNRPD2, NAP1L3, USF3, FAM216A, ICOSLG, LTBP1,
GTF2F2, MTBP, BABAM1, RPL27A, RPN2, CPNE3, LAMTOR4, TPRG1L, MASP2, PYY, VAMP7, CHST11, ELP4, DDHD2, MSX1, PLEKHH1, KIF13B, MED10, GCN1, KCNAB1, SCRN3, DNAH6, IDNK, MACO1, MRPL40,
BOLA1, LRRC41, RAPGEF3, COBL, GSTM3, NUB1, ZFP62, HSD17B10, STXBP1, COA3, ARMC12, LPIN2, SDHAF4, IMMT, ZDHHC20, HOXA13, ZDHHC1, NPAT, LPL, PUF60, HNMT, EYS, LCMT1, TECPR2, FBXL3,
IKBKB, ODR4, TGFB1, PRELID1, HSP90AB1, CAND1, CCNJ, BCL2L1, ZNHIT6, GPC5, MYSM1, EPB41L2, PTDSS2, THAP11, RIC8A, SAYSD1, SCIN, SLC25A25, CPT2, POLR2H, ESCO2, FAM78A, TKT, USP9X, RPL8,
LRP2, YIPF6, RBBP9, HEATR6, DOCK3, ATP5F1A, MSL1, PLCD3, LFNG, SYTL2, PRICKLE4, PBX4, TGIF1, MICAL1, CZIB, TSPAN2, CRTC2, NUP155, LRIG1, CREM, ZBED10P, CTSV, QRSL1, EXOC2, TNFAIP8,
USP15, HSCB, ZFAT, ACAT1, AHCYL1, PARP6, DHX15, BRDT, NEMF, REV1, SELENOT, HAP1, IL15, MTHFS, PCYOX1L, PHF3, C1R, DOCK6, MRPL45, XPNPEP1, BSDC1, QDPR, ZDHHC24, TPR, PDGFRB,
TBL3, NFKBIA, C1QTNF12, ZDHHC13, VANGL1, RNF208, SLC28A3, C1orf50, MYEOV, PRPS1, CCDC148, KCNJ8, LMBRD2, SIPA1L3, TMEM218, PAFAH1B3, TXNDC2, MTFR1L, PTEN, TBC1D30, GPX1, OTULINL, FBXL17, ZNF576, KRCC1,
HIGD2B, SRSF9, VWA5B2, BAP1, FLAD1, ESYT2, RABEP1, MAPRE3, SPRED1, AGPAT2, WDR46, RPS24, GPX4, TEAD4, TMED2, TAF5, SNX9, CEP57L1, ZBTB21, EMC1, NCKAP5L, MITD1, SLC25A42, MSMP, SOX8,
DECR1, EAPP, ENOX2, CMAS, POLR1D, FBLN5, PHF6, MPHOSPH9, PLK4, PSMD5, EMP2, CLOCK, GINS1, GFRA1, SYNPO, PARP8, RTF1, NUP54, COA4, USP22, PRELID2, C4orf33, PRSS12, LEUTX, POLE2,
LGMN, NPFFR2, MIB1, INTS8, PARP11, OSTM1, PGM3, CYP51A1, SLC25A30, POR, TEFM, PI4KB, GOLPH3, LNP1, PUS10, NME8, MIIP, SBNO2, ZBTB41, COL18A1, TTC5, LACC1, HEMK2, PREX1, FARP2,
FOXS1, CD38, COPS7A, SACK1H, MED15, ZNF540, ZMYM2, GEMIN8, PRTG, BAHD1, DVL3, DNAAF5, PROX1, TBC1D9B, ECM1, TTBK2, TMEM183A, EMC4, LARP4, EMSY, CATSPER2, GDAP2, MAOB, HSPA6, TSPO,
PSTK, NDUFS8, NOPCHAP1, NAA30, PPOX, CCDC40, OSGIN1, CLEC2D, SHLD2, ANKRD11, BFSP2, CLASRP, ERAP2, PROSER2, SORBS1, MAN2B1, RNGTT, VEZF1, MED18, GALNS, WASF2, RIN1, SALL4, GFRA3, TXNIP,
PHOSPHO2, COQ5, CNTROB, ZNF599, KBTBD4, UBE2H, MANF, LONRF1, HDGFL3, ZNF577, NUAK1, DDX1, TMA7, ZNF830, ASB7, MBOAT1, AUTS2, ARID3A, SGPL1, CWF19L2, AIP, C5orf24, IP6K1, BRCA2, DPCD,
CRYBG2, TREM2, HNRNPUL1, ZNF644, ARHGAP30, KIF22, FAAP24, BTN3A3, ADAM17, CELF2, ATIC, SNN, CDC25B, PAXBP1, CCN3, WDHD1, LYPD6, LPIN3, STX4, SELENOO, TAFAZZIN, TMEM116, PPM1F, NKTR, PFDN2,
SP140L, COIL, BRMS1L, ALDOB, CERS6, THAP4, AVL9, WDR53, RBM41, CPE, HOOK2, TPGS2, BLZF1, ZHX3, SLC23A3, SMAP1, ZNF536, CLMB, ABHD11, SPINK4, UMPS, MOSPD1, RGS10, DPP8, GNL2,
CPEB4, PRDM2, TOLLIP, RSRC2, NR2C2AP, RANBP17, ALS2, SDR42E1, CEBPE, RAE1, GTPBP2, SAXO6, LRRK1, LRRC39, SPRTN, BCL7B, CCNG1, GPLD1, SLC29A1, PNKP, PPP4R1, SNAP47, IPO5, RBM39, KIAA0586,
MTHFSD, TMEM106B, PLPBP, ST8SIA2, PPP2R3A, PLRG1, ACOT9, ELMO1, NAGK, ALDH6A1, PFKFB2, IDH3B, ALMS1, SLC9D1, KLK5, MMS19, SARS1, TRAM1L1, GALNT8, ZFYVE16, STYX, ARHGAP10, MCMBP, CCBE1, UBAC1,
PICK1, SORCS1, OSGEPL1, R3HDM1, COA6, EXOSC1, SUPT6H, GBA2, BCL11A, DCTN3, CLINT1, HJURP, MIER1, HSPA12B, AK4, PTMS, ASB3, SETD1A, AMOTL1, CCDC59, SLC38A7, RUFY1, ANAPC16, GNA12, BEND2,
SMIM14, ARK2N, RUSC1, NUBP2, OLIG3, ZSCAN30, PRMT7, ZNF652, ILRUN, ATG7, MAN1A1, DNAJC16, TRMT61B, MED1, CTCF, INTS9, WRN, CBX5, KPNA6, SH3BGRL2, PMS1, PRMT5, ITGA2B, TMEM141, CDA,
ATG4A, LEMD2, NOP14, PHF2, HPS4, SYNCRIP, LENG8, SNAP91, MIGA2, HLTF, TAB3, RELL1, KLRB1, CTBP2, GFM2, UBE3A, UBOX5, RBM19, ADAMTS14, FOXP3, REXO2, FDXR, CAPN10, TCOF1, BEX3,
TSR1, CCDC81, PPP5C, TRANK1, ZCCHC7, MYB, TLCD2, CBX3, WNK1, PPP1R13B, JADE3, CYB5D1, SAPCD2, GALT, HOXC10, ATP9A, MRPS2, SCCPDH, MBD4, TSFM, RNF157, NEMP2, TFE3, CYBC1, SLC36A4,
CHID1, PLD3, C10orf95, CDK11A, PRKG1, BRPF1, ARFGEF1, VPS54, RBPMS, SLC38A12, MAPKBP1, LYSMD4, SERPINH1, SHISA2, PEAR1, NANP, CPNE4, RAP1GAP2, HSD17B4, HOMER1, PLIN1, SECISBP2, ZNF106, CUL1, USP14,
IL32, METTL21A, JAG2, GRAP2, KDM6A, ELMO2, NDUFAF8, ATXN2, LAPTM4A, PDE9A, TMEM132C, CIAPIN1, TEX47, EMC10, C14orf119, BUD13, SMARCC1, YIPF4, CCND2, CD44, RB1, SPIRE2, FAXC, CSE1L, GCAT,
DDX19A, CAMTA1, CEP164, GRIK1-AS2, SBF2, MEN1, SMG7, MNS1, MEF2C, RELT, GTPBP4, HIP1, XPO4, PNPLA3, AIG1, KCNK6, NPR2, UTRN, KIF16B, SLC25A17, SSBP2, CISD2, FAM219B, KRIT1, ALPK2,
CHEK1, ZMAT2, ARHGAP15, OPA1, GLRX2, RBM48, PHF8, DSN1, ACADVL, SASH1, EIF1AD, RRP36, BCL2L12, DARS1, BTRC, JPT2, FSCN1, AXIN1, NRF1, NPTN, MMUT, TONSL, ZBTB44, PDP1, ARHGAP17,
LMO7, PELI3, TRIM7, ZNF800, MRPL17, DNAJC9, DEPTOR, PFKL, ATG2A, CDC25C, USP11, EVA1A, SARDH, CFAP157, ADAM22, EIF5A, TNFRSF14, RNF138, ZBTB2, ARID5A, LAMC1, FMNL1, VLDLR, NACC2, EXOSC5,
QTMAN, RNASEH1, ZNFX1, PTMA, CEP162, CMTM4, PDIA4, MRPS15, MYO5C, CXADR, ACHE, TOP1, LRRFIP1, PCIF1, TRAF3IP2, INSM2, PIGB, CEP126, MIF, PDGFC, ERMARD, RAB3C, GSR, YJU2, ERC1,
LIN54, MT-CO1, APOB, NEDD8, EPSTI1, KCNH1, NRDC, TTC9C, STARD13, NR2C2, ALOX15B, BASP1, DDX21, GTSE1, PLEKHA7, HPRT1, PATZ1, RBFA, SDK2, SGSM3, TSNAX, KLHDC8B, THRSP, ZBTB7B, ITPA

Gene list: cellular component
